Gene set: NEC8
Species: Homo sapiens
Database: Harmonizome dataset COSMIC Cell Line Gene Mutation Profiles
Description: A immortal human testis-derived cell line cell that has the characteristics: Embryonal carcinoma, testis. (Cell Line Ontology, CLO_0051391)
Set type: cell line
Association: gene-cell line associations by mutation of gene in cell line
Measurement: gene mutation by data aggregation

Genes (613):
PAPLN, SPATA8, RLF, RCC1L, TEX10, KCNJ8, CPSF4L, RNF115, MAN1C1, MAP3K11, TAS2R1, EIF3E, HAUS1, OTOG, USP8, GIPR, FBXL2, SRL, GOLGA8R, OR8U1, AKAP13, EHD2, KANK2, DDI2, SLC47A2,
PKN2, ST3GAL6, TMEM147, USP10, INPP5D, ZMYM2, DNAH1, ZNRF4, RIMS1, CRTC2, ATXN2L, COX6B2, TGFBI, GTF2F2, KRTAP10-1, RHBDF2, FAM86B1, KRTAP19-4, ASL, TEKT3, WDR90, UBAP1, EDC4, SYNM, SSR1,
GSDMA, GLT1D1, NUP58, FCRL6, CNST, COL18A1, CFAP70, OR51E1, SULT1C3, IFNLR1, ENTPD2, CHPF2, PARP1, TRDMT1, APOBEC3B, PKDREJ, CDC27, PRR5-ARHGAP8, PATJ, DAAM2, NIPAL3, NBEA, MAP3K8, MAP3K13, EFNA1,
LILRA1, CCT7, FNDC4, EPB41L4B, EHMT1, CAD, PTPRT, GLRA4, ADAM29, KCNG4, ARHGEF11, DSCAML1, SLC9A3, SRMS, ITGB8, ZNF107, MYH6, P2RY13, ABHD1, ENPP1, BACH2, FOXO3, PKD1, BAZ2B, SMARCC2,
SLC44A3, UGT1A4, NUP155, MBOAT7, ETS2, QSER1, GHR, ATG16L1, TMEFF2, ITGB1BP2, PADI1, ANO2, L1TD1, SCN1A, FBRS, ANKRD11, SEMG1, NECAP2, POU5F1B, HNRNPCL1, PRB1, YTHDC1, MTMR12, MARCHF10, B3GAT3,
OR9I1, TAS2R46, MSH4, CYP4F11, CFAP52, NHSL3, GAB4, KIF13A, PCDHA3, FAT4, GANAB, CDC42BPG, PTPRZ1, DTWD2, ECT2L, KRTAP19-3, MCC, MAMDC2, NRF1, MUCL1, CCL15, MAN1A1, LRP2, PARP4, FBN2,
C6, ASAP2, PEX3, MTF2, BRMS1, LMBRD1, ATP8A1, MAD1L1, BLK, MYH14, FANCA, SUPT20H, PGS1, EMILIN3, FUNDC2P1, TXLNG, CLEC16A, GALNT5, DDX56, MRC2, ZC3H12A, UBXN6, PSMC3IP, APLNR, CORO7,
TTC23, USP47, IGSF3, IQCE, RFFL, CEP135, DDX11, XKR6, HPX, GAD1, ZNF74, IFNA16, PHYH, ZNF462, ANK2, SCN11A, MGAT5, ZNF319, OSBPL1A, MLPH, BTBD6, ARPP21, EEA1, FBXO9, ARAP1,
PTPN13, SYNE1, LGALS9C, RNF212, IDH2, ARNT2, MSLNL, PCDH20, TTC16, LARS1, RBCK1, CUL4B, SFMBT2, SLC12A8, PTPN5, FLT4, EEF2, NOL4, PCDHGA9, SRSF9, SPEG, PDE4DIP, CDH5, ZSWIM7, TACC3,
DMXL1, PRIM1, ADGRF5, UBR4, GIMAP5, VWDE, ZNF419, ZNF91, CSMD2, THNSL2, KRT7, ZNF507, THSD7B, CHID1, LIFR, ZBTB4, MUC16, APPL2, FREM3, CLASP1, UGT2B10, GEMIN5, ZNF668, ZNF12, PRDM4,
IL36G, ADAM2, POLD1, ZNF20, TTC28, MUC6, ZNF737, SETD1A, FUT7, GZMA, PRAG1, ADAM18, DOCK9, ATP1A2, RAB2A, FLG, PCDHB2, RAPGEF6, PLEKHG7, SULT2A1, CNTNAP4, DOCK5, CFAP58, NUP98, RRBP1,
COG8, DDX19B, LILRB5, RELN, DISP3, AFF4, MYO16, DNAH17, SEC14L1, TMEM225, TAS1R2, CACNA2D3, KIF5C, PHLPP1, SCO1, TMCC2, BRWD1, RAD54L2, CFAP65, IGSF8, PRSS55, DMGDH, ADGRF3, DNAH11, SPEF2,
ZNF534, HNRNPUL2, MTFR1, SLC11A2, KCNA10, NF1, EFR3A, NUP205, FAM184B, CDX2, LAG3, ZWILCH, RSU1, SLC47A1, PSG4, FER1L5, BDKRB1, FBLN7, TNS1, RANBP2, VPS13D, KRT19, CD2BP2, MYT1L, ROS1,
ASAP1, FAM181A, DSG2, DOCK2, NAV2, DCAF13, MYO3B, PCDH17, SYT3, USP53, ITGA9, FRK, WDR41, TSEN54, ADD2, GAREM2, MNDA, CTCF, TRARG1, TBC1D8, GOT1, NOP56, SRRM1, RND1, GYS2,
CLCNKA, CLCA1, AHNAK, ADGRG4, PCDHGA8, SLCO1C1, ZPBP, PPL, AGER, ZNF471, UTP20, ZBTB22, TET3, CFHR1, CUL9, ISG20, KCTD8, CYB5R4, RAF1, NCAPD3, CPNE2, KRT71, MFHAS1, MYO18B, MAPK8IP3,
ZNF208, CHD7, USP1, GFRA1, FCN1, SH3RF3, IL15RA, TPRA1, KRT78, RECQL, DAG1, FLNB, EPN2, CNTROB, RNFT2, SUCLG1, CDH17, KRTAP5-3, ABCB5, KLHL33, COL28A1, TOP1MT, CDH22, PDIA3, OAS3,
ATP5F1A, CCDC138, PCDHA2, CEP192, KRT17, ZNF527, FBXO40, XIRP2, PTPN4, H1-8, KATNAL2, ERBB4, CPNE9, RIC8A, SLC24A3, HSF4, CHKA, OR1A2, E2F8, NOL9, KCTD20, DCC, SPG7, THY1, FNIP1,
DNAH8, CEP350, NLRC3, PAK2, EIF3G, CCDC144A, ABCA13, OPN4, PCDHA13, MRPL2, ARHGAP8, ZNF185, PTPRN2, CD1E, MTMR10, USP24, PRRC2A, DNAJC3, SLC16A1, DIAPH1, CEP152, CYP4Z1, ABCC1, IRS1, FHAD1,
BARHL1, CPA6, TRO, IL17REL, ITPR2, MNT, KLHDC4, DTHD1, OR2Z1, GPLD1, MYOM3, ARAP2, COG4, COPG1, SBF1, KMT5A, ALPL, TUBB8, FASTKD5, ABCG5, APLP1, DGKD, ZNF268, PRB2, OPLAH,
KIF1A, BCO1, KATNIP, SCARF1, DZIP1, ITGA7, GLIS3, ABCA3, ELMO1, SPAG9, SYNJ1, HELZ, POLN, C1RL, FN1, RFXANK, SOCS6, PIAS4, CD5, RASSF4, DST, GSE1, DNAJA4, KIF19, PRUNE2,
EML2, UNC5D, SPECC1L, GPR135, LATS1, CFAP45, GABRG2, OR2T33, FGFRL1, MUC4, CATSPERT, SHTN1, COL14A1, SEL1L3, HIVEP3, ZNF225, ANKRD26, FGD5, CCDC142, LLGL2, GNE, ZNF273, STOML1, WFS1, SLC9A8,
SLC35D1, MAP3K21, KRTAP10-6, IQCN, NIBAN1, ADAMTS17, CORIN, CCDC66, PUF60, FRG2C, ENPP7, PYROXD2, HLA-C, NACA, LRRC15, MIR7-3HG, CROCC, ZDBF2, PLSCR1, KDM5A, BTG3, GREB1, ALPK3, GRIN2B, TPMT,
NEO1, ASCC3, ACACB, PPP4R3A, NECTIN1, COL6A2, DYRK1B, ENTPD7, CSPG5, FNDC1, FAM135A, PRAM1, SACS, SLC39A4, GSDME, DPP6, PSKH1, NKAIN2, CHD5, CACNA2D4, KLHL10, SZT2, RCN3, KIF24, GPRIN3,
SPPL2C, SLC5A11, TRIM5, PCSK4, GABRD, PLXNA4, ZNF678, MIS18A, DPY19L2, PLXNA2, GTF3C3, TSEN34, ACSL6, BCKDK, GORASP2, RBM46, ADGRL1, TUBA3D, ABCC3, TIAM1, ALDH3A2, DOCK10, PDZD7, EFS, H2AC1,
EIF2B5, ZNG1C, OGFOD2, GUCY1A2, STK11, TTN, ASTE1, PDE12, PER1, CFAP46, KLHL14, PPP2R2C, ARMC5
